GO term: retinal rod cell fate commitment
Species: Mus musculus
Database: Gene Ontology annotations
Description: The process in which the developmental fate of a cell becomes restricted such that it will develop into a retinal rod cell. A retinal rod cell is one of the two photoreceptor subtypes in a camera-type eye.
Identifier: GO:0060223
Parent terms: is a camera-type eye photoreceptor cell fate commitment; part of retinal rod cell differentiation
Aspect: biological process
Evidence codes: IDA direct assay; IMP mutant phenotype

Genes annotated directly (1):
- Casz1 (castor zinc finger 1): acts upstream of or within, IDA PMID:25654255; IMP PMID:25654255
